# Lung V2 (HLCA)-ann Level 2-Lymphatic EC

Organism: Homo sapiens
Source: Enrichr library Azimuth 2023
Set type: marker genes of a cell type
Resource: https://azimuth.hubmapconsortium.org/

Genes (9):
CAVIN2, CCL21, CLDN5, ECSCR, GNG11, IGFBP7, MMRN1, RAMP2, TM4SF1
